Organism: Homo sapiens
Source: miEAA, miRPathDB GO Biological process mature

microRNAs (5):
- hsa-miR-33a-5p
- hsa-miR-155-5p
- hsa-miR-126-3p
- hsa-miR-196b-5p
- hsa-miR-8053

microRNA set: cellular lipid catabolic process
